Organism: Mus musculus
Source: TFLink, small- and large-scale evidence (part 1 of 2)

Targets (5028):
1600014C23Rik 1700001O22Rik 1700056E22Rik 1810024B03Rik 1810062G17Rik 2010109A12Rik 2410002F23Rik 2700049A03Rik 2810408A11Rik 3110070M22Rik 3110082J24Rik 4833439L19Rik 4930404H24Rik 4930408O17Rik 4930447C04Rik 4930519G04Rik 4930519P11Rik 4931422A03Rik 4933424G06Rik 4933427D14Rik 4933428G20Rik 4933430I17Rik 5730507C01Rik 5730522E02Rik 5730596B20Rik
6330409D20Rik 6820408C15Rik 8030441M13Rik 9030612E09Rik 9430015G10Rik 9430097D07Rik 9530068E07Rik A4galt A530084C06Rik A730071L15Rik A830005F24Rik A930033H14Rik Aaas Aadat Aak1 Aarsd1 Aatf Aatk Abca1 Abca17 Abca3 Abca7 Abcb10 Abcc1 Abcc10
Abcc3 Abcc5 Abcc8 Abcc9 Abcf3 Abcg2 Abcg4 Abhd15 Abhd16a Abhd3 Abhd6 Abi2 Abitram Ablim1 Ablim2 Abr Abtb2 Acaa1a Acaa1b Acaa2 Acaca Acan Acap3 Acat1 Acbd4
Acbd5 Accs Ace Acer2 Ache Acin1 Ackr3 Acot13 Acot2 Acot4 Acot5 Acot6 Acot7 Acox1 Acp3 Acp5 Acp7 Acrbp Acsf2 Acsl6 Acss1 Actg1 Actn3 Actr1b Actr2
Actrt3 Acvr1b Acvrl1 Acyp1 Adam11 Adam12 Adam15 Adam19 Adam22 Adam33 Adam9 Adamts1 Adamts14 Adamts15 Adamts19 Adamts3 Adamts4 Adamts5 Adamts8 Adamtsl3 Adamtsl4 Adamtsl5 Adarb1 Adck2 Adcy1
Adcy3 Adcy5 Adcy8 Adcy9 Add1 Add3 Adgra2 Adgrb1 Adgrb2 Adgre5 Adgrg6 Adgrl2 Adgrl3 Adm Adm2 Ado Adora1 Adora2b Adprh Adprm Adprs Adra1b Adra1d Adra2b Adrb1
Adss1 Aebp2 Afap1 Afap1l2 Afdn Aff4 Afg2a Afg3l1 Agap1 Agbl2 Agbl3 Agbl5 Agfg1 Aggf1 Ago4 Agpat1 Agpat2 Agpat3 Agtpbp1 Ahctf1 Ahcyl1 Ahdc1 Ahnak Ahsa1 Ahsa2
Aif1l Aifm3 Aig1 Aimp2 Airim Ajap1 Ajm1 Ak3 Akain1 Akap1 Akap10 Akip1 Akr1b10 Akr7a5 Akt1 Akt3 Alas1 Alcam Aldh1a2 Aldh1a3 Aldh5a1 Aldh7a1 Aldh9a1 Alg11 Alg12
Alg3 Alg9 Alk Alkal2 Alkbh4 Alox12e Alox5 Alox8 Aloxe3 Alpl Als2cl Alx1 Alyref Amd1 Amdhd2 Amer2 Amer3 Amhr2 Amigo1 Amigo2 Amotl1 Amotl2 Ampd2 Ampd3 Amph
Amz2 Ang Angel2 Angptl4 Ank Ank1 Ank2 Ankfy1 Ankhd1 Ankib1 Ankle1 Ankrd10 Ankrd13b Ankrd13d Ankrd16 Ankrd17 Ankrd24 Ankrd28 Ankrd29 Ankrd33b Ankrd34a Ankrd34b Ankrd52 Ankrd6 Ankrd63
Ankrd9 Anks1b Ano4 Ano6 Ano7 Anp32a Anp32b Anp32e Antkmt Antxr2 Anxa2 Anxa5 Anxa6 Ap1ar Ap1m2 Ap2a2 Ap3b1 Ap3b2 Ap3m2 Ap5b1 Apba1 Apba2 Apbb2 Apeh Aph1b
Aph1c Aplp2 Apmap Apoh Aqp3 Aqp5 Arap2 Arf1 Arf3 Arf4 Arfgap2 Arfgap3 Arfip1 Arfrp1 Arg2 Arhgap10 Arhgap17 Arhgap20 Arhgap21 Arhgap22 Arhgap26 Arhgap27 Arhgap30 Arhgap31 Arhgap33
Arhgap39 Arhgap42 Arhgap9 Arhgdig Arhgef10 Arhgef11 Arhgef12 Arhgef16 Arhgef19 Arhgef2 Arhgef25 Arhgef26 Arhgef37 Arhgef39 Arhgef4 Arhgef40 Arid1a Arid1b Arid2 Arid3a Arid3c Arid4a Arid5b Arih1 Ark2c
Arl1 Arl16 Arl2bp Arl4c Arl5b Arl5c Arl8a Arnt2 Arpc1a Arpc1b Arpc5 Arpp21 Arrb1 Arrdc1 Arsg Arsi Art3 Art4 Art5 Artn Asap1 Asap2 Asb1 Ascl2 Ascl4
Ascl5 Asgr2 Asic1 Asic2 Asic4 Asns Aspa Asphd2 Ass1 Asxl2 Asxl3 Asz1 Atad3a Atcay Atf3 Atf7 Atg12 Atg4b Atg4d Atg7 Atg9b Atl1 Atl2 Atn1 Atoh1
Atoh8 Atosa Atosb Atp13a3 Atp1a1 Atp2a2 Atp2a3 Atp2b1 Atp2b2 Atp2c1 Atp4a Atp5f1a Atp5f1c Atp5if1 Atp5pb Atp5pd Atp6v0a1 Atp6v0b Atp6v0e2 Atp6v1c2 Atp6v1g2 Atp6v1h Atp7b Atp8b1 Atp8b2
Atp9a Atpaf2 Atraid Atrn Atrnl1 Atxn1 Atxn2 Atxn2l Atxn7 Atxn7l1 Atxn7l2 Atxn7l3 AU040320 Aup1 Aurkb Auts2 Axin1 Axin2 AY074887 Azin1 Azin2 B230104I21Rik B230217C12Rik B3galnt1 B3galt5
B3gat1 B3gat2 B3gnt2 B3gnt5 B3gnt7 B3gnt9 B4galnt2 B4galnt3 B4galnt4 B4galt5 B4galt6 B930094E09Rik Bacc1 Bace1 Bach2 Bad Bag4 Bag5 Bahcc1 Bahd1 Baiap2 Baiap2l2 Banp Bap1 Barhl2
Barx2 Basp1 Batf3 Baz1a Baz2b Bbof1 Bbs5 Bbx BC034090 BC049762 BC106179 Bcam Bcan Bcar3 Bcat1 Bcat2 Bccip Bckdk Bcl10 Bcl11a Bcl11b Bcl2 Bcl2l1 Bcl2l11 Bcl2l12
Bcl3 Bcl6b Bcl7a Bcl7c Bcl9 Bcl9l Bcor Bcorl1 Bcr Bdh1 Bdnf Bean1 Becn1 Begain Bend3 Bend6 Bend7 Best1 Bet1l Bfar Bfsp1 Bhlha9 Bhlhe23 Bhlhe40 Bhlhe41
Bicc1 Bicd1 Bicdl1 Bid Bik Bin1 Birc5 Bivm Blmh Bloc1s6 Bltp3a Bmal1 Bmal2 Bmi1 Bmp1 Bmp2k Bmp6 Bmp7 Bmp8a Bmp8b Bmper Bmpr1a Bnc1 Bnc2 Bok
Bola1 Boll Borcs7 Bpgm Bpnt1 Bptf Brd10 Brd2 Brd3 Brd9 Bri3 Brip1 Brms1 Brpf1 Brsk2 Brwd1 Bsn Bspry Bst1 Bst2 Btbd10 Btbd8 Btbd9 Btg1 Btg3
Btrc Bud23 C1ql3 C1qtnf2 C1qtnf4 C2 C2cd4a C2cd4b C730034F03Rik C8g Ca10 Ca11 Ca13 Ca14 Ca2 Ca4 Ca7 Cab39 Cables1 Cabp7 Cachd1 Cacna1a Cacna1b Cacna1c Cacna1d
Cacna1e Cacna1g Cacna1h Cacna1i Cacna1s Cacna2d1 Cacna2d2 Cacna2d3 Cacnb2 Cacnb3 Cacnb4 Cacng3 Cacng4 Cacng6 Cadm4 Cadps Cadps2 Calb2 Calcoco1 Calhm1 Calhm2 Calm1 Calm2 Calm3 Caln1
Camk1d Camk2b Camk2d Camk2g Camk2n1 Camk2n2 Camkk1 Camkk2 Camsap1 Camsap2 Camsap3 Camta1 Camta2 Cand1 Cap1 Capn1 Capn15 Caprin1 Caprin2 Card10 Card19 Carinh Carmil1 Carmil3 Cask
Caskin1 Casp14 Casp6 Casp7 Casr Castor2 Casz1 Catsper2 Catsperg1 Catsperz Cavin1 Cbarp Cbfa2t2 Cbfa2t3 Cbfb Cblc Cbln2 Cbs Cbx2 Cbx4 Cbx8 Cby1 Ccbe1 Ccdc102a Ccdc106
Ccdc116 Ccdc122 Ccdc124 Ccdc125 Ccdc134 Ccdc136 Ccdc137 Ccdc148 Ccdc149 Ccdc157 Ccdc159 Ccdc166 Ccdc170 Ccdc174 Ccdc3 Ccdc38 Ccdc40 Ccdc43 Ccdc47 Ccdc61 Ccdc63 Ccdc69 Ccdc73 Ccdc74a Ccdc85a
Ccdc85c Ccdc88a Ccdc92 Ccdc9b Cckbr Ccn2 Ccna1 Ccnd3 Ccne1 Ccne2 Ccng2 Ccnjl Ccnk Ccno Ccnyl1 Ccsap Cd164l2 Cd1d1 Cd244a Cd24a Cd276 Cd320 Cd37 Cd82 Cd83
Cdc14a Cdc14b Cdc16 Cdc20 Cdc20b Cdc42bpa Cdc42bpb Cdc42bpg Cdc42ep1 Cdc42ep3 Cdc42se1 Cdc7 Cdca2 Cdca3 Cdca7 Cdca8 Cdh1 Cdh11 Cdh2 Cdh22 Cdh23 Cdh3 Cdh4 Cdh6 Cdh7
Cdh8 Cdk12 Cdk2ap1 Cdk4 Cdk5 Cdk6 Cdk7 Cdkl1 Cdkl2 Cdkl3 Cdkn1b Cdkn2a Cdkn2c Cdkn3 Cdnf Cdo1 Cdr2 Cds1 Cdx1 Cdyl2 Cebpa Cebpd Cebpg Cecr2 Celf2
Celf3 Celf6 Celsr1 Celsr3 Cenpk Cenpm Cenpv Cenpx Cep104 Cep112 Cep131 Cep170b Cep350 Cep41 Cep68 Cep76 Cep83 Cep95 Cep97 Cerkl Cers2 Cers6 Ces2h Cfap100 Cfap126
Cfap184 Cfap206 Cfap210 Cfap298 Cfap46 Cfap57 Cfap91 Cfap97 Cfap97d1 Cfl2 Cgas Cgn Ch25h Chac1 Chadl Chaf1b Chchd7 Chd1 Chd3 Chd5 Chd7 Chd9 Chdh Chid1 Chka
Chkb Chmp1a Chmp2b Chmp3 Chmp5 Chmp6 Chn1 Chn2 Chpf Chpf2 Chpt1 Chrd Chrm2 Chrna3 Chrna4 Chst1 Chst11 Chst2 Chst3 Chst5 Chst8 Chsy1 Chtop Ciao1 Ciao2b
Ciart Cidea Cilk1 Cimap1b Cimip3 Cinp Cirbp Cited1 Cited2 Cited4 Ciz1 CK137956 Ckmt1 Clba1 Clcf1 Clcn2 Clcn3 Clcn4 Clcn5 Clcn7 Cldn10 Cldn12 Cldn23 Cldn5 Cldn7
Clec16a Clic1 Clic4 Clint1 Clip1 Clk2 Clk3 Clk4 Clmp Cln8 Clpb Clpsl2 Clstn1 Clstn2 Clxn Clybl Cmpk2 Cmss1 Cmtm1 Cmtm3 Cndp2 Cnih3 Cnksr1 Cnksr2 Cnn2
Cnn3 Cnnm1 Cnnm3 Cnnm4 Cnot2 Cnot7 Cnot8 Cnppd1 Cnpy1 Cnr1 Cntfr Cntln Cntnap1 Cntnap3 Coa8 Coasy Cobl Cobll1 Cog1 Cog8 Col12a1 Col13a1 Col14a1 Col15a1 Col16a1
Col18a1 Col19a1 Col1a1 Col23a1 Col25a1 Col26a1 Col27a1 Col2a1 Col4a1 Col4a2 Col4a3 Col4a4 Col5a1 Col8a2 Col9a2 Col9a3 Colec12 Commd10 Commd7 Comt Comtd1 Coq5 Coq7 Coro1a Coro6
Cox4i1 Cpd Cpe Cpeb1 Cpeb2 Cpeb3 Cped1 Cplane1 Cplx1 Cpm Cpne2 Cpne5 Cpne7 Cpne8 Cpsf3 Cpsf7 Crabp2 Cracd Cracdl Cracr2a Cracr2b Cramp1 Crb3 Creb1 Creb3
Creb3l1 Crebzf Creld1 Crem Crhr1 Crhr2 Crim1 Cript Crispld2 Crk Crlf1 Crmp1 Crot Crtac1 Crtc2 Cryab Cryba1 Cryba2 Crybg1 Crybg2 Cryge Crygn Csf1 Csgalnact1 Csmd1
Csmd2 Csnk1d Csnk2b Cspg5 Csrnp2 Csrp2 Ctbp2 Ctbs Ctc1 Ctdspl Ctdspl2 Cthrc1 Ctnnal1 Ctnnd1 Ctnnd2 Ctns Ctr9 Ctsa Cttnbp2 Ctu2 Ctxn2 Cuedc1 Cul4a Cul7 Cul9
Cux1 Cwh43 Cx3cl1 Cxcl12 Cxcl14 Cxcl16 Cxxc4 Cxxc5 Cyb561d2 Cyb5d2 Cyb5r1 Cybc1 Cycs Cyfip1 Cygb Cyhr1 Cyp1a1 Cyp24a1 Cyp2s1 Cyp46a1 Cyp4v3 Cyrib Cys1 Cystm1 D030025P21Rik
D330020A13Rik D3Ertd751e D430041D05Rik D5Ertd579e D630044L22Rik D930020B18Rik D930048N14Rik Daam2 Dab1 Dab2 Dab2ip Dap Daxx Dazap1 Dazap2 Dbil5 Dbn1 Dbndd2 Dbp Dcbld1 Dcdc2a Dcdc2c Dchs1 Dchs2 Dclk2
Dcst1 Dctd Dctn2 Dcun1d4 Ddah1 Ddah2 Ddhd1 Ddhd2 Ddias Ddit3 Ddit4 Ddit4l Ddr1 Ddt Ddx17 Ddx20 Ddx21 Ddx23 Ddx51 Ddx54 Ddx55 Deaf1 Dedd2 Degs2 Dek
Dennd1b Dennd4b Dennd4c Dennd5b Denr Depdc5 Depdc7 Derl2 Des Desi1 Deup1 Dffa Dffb Dgka Dgkg Dgki Dgkk Dgkz Dhcr24 Dhrs11 Dhrs3 Dhx32 Dhx33 Dhx40 Dicer1
Dio3 Dipk1a Dipk1c Dis3l Disc1 Dixdc1 Dlat Dlg1 Dlg5 Dlgap2 Dlgap3 Dlgap4 Dlk1 Dlk2 Dll1 Dll4 Dlst Dlx1 Dlx2 Dlx6 Dmac2l Dmbx1 Dmpk Dmrt1 Dmrt2
Dmrtb1 Dmrtc2 Dmtn Dnaaf1 Dnaaf10 Dnaaf4 Dnaaf6 Dnah8 Dnah9 Dnai1 Dnaja2 Dnaja3 Dnaja4 Dnajb12 Dnajb2 Dnajb5 Dnajb6 Dnajc1 Dnajc12 Dnajc15 Dnajc22 Dnajc27 Dnajc30 Dnajc5 Dnajc6
Dnali1 Dnase2a Dnlz Dnmt3a Dnmt3l Doc2a Doc2b Dock1 Dock3 Dock5 Dock8 Dock9 Dohh Dok2 Dok4 Dpf1 Dpm1 Dpp4 Dpp6 Dpy19l3 Dpys Dpysl3 Dpysl5 Dram1 Drap1
Draxin Drc10 Drc3 Drd1 Drd3 Drd4 Drgx Dsc2 Dscam Dscaml1 Dscc1 Dsel Dsp Dst Dstyk Dtwd2 Dtx1 Dtx3l Dtx4 Duox2 Duoxa1 Duoxa2 Dusp1 Dusp10 Dusp11
Dusp14 Dusp16 Dusp18 Dusp2 Dusp26 Dusp3 Dusp4 Dusp6 Dusp7 Dusp8 Dux Duxf3 Duxf4 Dvl1 Dxo Dync1h1 Dync1i1 Dync2h1 Dynll2 Dynlrb1 Dynlt1 Dyrk1a Dyrk2 Dysf Dzip1
E030030I06Rik E130114P18Rik E2f2 E2f3 E2f6 E2f7 E2f8 Eapp Ebag9 Ebf1 Ebf2 Ebf4 Ebna1bp2 Ece1 Ece2 Ecel1 Echdc2 Eci3 Ecm1 Ecpas Ecscr Ecsit Edem2 Edf1 Edil3
Edn3 Eef1a1 Eef1a2 Eef1akmt2 Eef1akmt4 Eef1d Eef2k Eefsec Eeig1 Eepd1 Efcab7 Efcab9 Efcc1 Efemp2 Efhd2 Efna1 Efna2 Efna3 Efna5 Efnb2 Efr3a Efs Egfem1 Egflam Egfr
Egln1 Egr2 Egr3 Egr4 Ehhadh Ehmt1 Ehmt2 Eif1b Eif4a1 Eif4a2 Eif4a3 Eif4e Eif4e3 Eif4ebp1 Eif4g2 Eif4g3 Eif5a Elavl2 Elf1 Elf2 Elf4 Elfn1 Elfn2 Elk4 Elmo1
Elmod2 Eloc Elovl2 Elovl6 Elp1 Elp2 Elp5 Elp6 Emc8 Emc9 Eme2 Emg1 Emid1 Emilin2 Emilin3 Eml3 Emx1 Emx2 Enah Enc1 Endov Enkur Eno2 Eno3 Enox1
Enpp1 Enpp4 Entpd1 Entpd5 Entrep1 Entrep3 Eogt Eomes Epas1 Epb41 Epb41l1 Epb41l3 Epb41l4a Epb41l5 Epc1 Epc2 Epha10 Epha2 Epha4 Epha5 Epha6 Epha7 Epha8 Ephb2 Ephb4
Ephx1 Ephx3 Ephx4 Eps8 Eral1 Erbb3 Erbb4 Erbin Ereg Ergic2 Eri2 Erich1 Erlec1 Erlin1 Erlin2 Ermp1 Ern1 Erp29 Errfi1 Esam Espn Esr2 Esrp1 Esrp2 Esrrb
Esrrg Esx1 Etaa1 Etfb Ethe1 Etl4 Etnk1 Etnk2 Ets1 Etv1 Etv4 Etv5 Etv6 Eva1c Evc Evc2 Evi5 Evi5l Evx1 Evx2 Exoc6b Exoc7 Exosc1 Exosc2 Exosc9
Ext1 Eya1 Eya2 Eya4 Ezr F2rl1 F3 F930015N05Rik Fa2h Faah Faap20 Fabp3 Fabp5 Fads3 Fads6 Faf1 Fahd1 Fam107a Fam114a1 Fam114a2 Fam120a Fam124a Fam135a Fam149a Fam161a
Fam163a Fam174b Fam174c Fam184a Fam187b Fam204a Fam20b Fam20c Fam216a Fam217b Fam227a Fam227b Fam229a Fam241b Fam53a Fam53b Fam76b Fam78a Fam81a Fam89a Fam98b Fam98c Fanca Fancc Far1
Farp1 Farsb Fastk Fastkd1 Fat1 Fat4 Faxc Fbf1 Fbh1 Fblim1 Fbln5 Fbn1 Fbn2 Fbxl13 Fbxl14 Fbxl16 Fbxl2 Fbxl20 Fbxl5 Fbxl7 Fbxl8 Fbxo17 Fbxo2 Fbxo27 Fbxo30
Fbxo32 Fbxo33 Fbxo39 Fbxo41 Fbxo44 Fbxo48 Fbxw11 Fbxw4 Fbxw9 Fcgbp Fcmr Fcor Fcsk Fdft1 Fdxr Fen1 Fermt2 Fes Fev Fez1 Fezf1 Fezf2 Ffar4 Fgd6 Fgf11
Fgf12 Fgf14 Fgf15 Fgf18 Fgf2 Fgf3 Fgf4 Fgf5 Fgf9 Fgfr1 Fgfr2 Fgfr3 Fgfrl1 Fhdc1 Fhl2 Fhod1 Fhod3 Fibcd1 Fign Fip1l1 Fkbp10 Fkbp4 Fkbp5 Fkbp6 Fkrp
Fli1 Flii Flna Flot1 Flrt2 Flt1 Flt3 Flvcr1 Flvcr2 Fmc1 Fmn1 Fmnl1 Fnbp1 Fnbp1l Fndc11 Fndc3a Fndc3c1 Fndc4 Fndc5 Fnip1 Fos Fosl1 Fosl2 Foxa1 Foxa2
Foxb1 Foxb2 Foxd1 Foxd2 Foxe1 Foxe3 Foxf1 Foxf2 Foxg1 Foxi3 Foxj2 Foxj3 Foxk2 Foxl1 Foxl2 Foxl3 Foxm1 Foxn2 Foxn3 Foxn4 Foxo1 Foxo3 Foxo4 Foxp1 Foxp2
Foxq1 Foxr1 Foxred2 Fpgs Fras1 Frem2 Frem3 Frg2f1 Frmd4a Frmd5 Frmpd1 Frs3 Fryl Frzb Fscn1 Fsd1l Fst Ftsj1 Furin Fut4 Fut8 Fxyd5 Fxyd7 Fyn Fzd2
Fzd3 Fzd4 Fzd6 Fzd7 Fzd8 G3bp1 G3bp2 G430095P16Rik G6pc3 Gaa Gab1 Gabarap Gabarapl2 Gabbr1 Gabbr2 Gabpb1 Gabra1 Gabra4 Gabrb1 Gabrb2 Gabrd Gabrg3 Gad1 Gad2 Gadd45g
Gak Gale Galk1 Galnt1 Galnt10 Galnt13 Galnt16 Galnt17 Galnt3 Galnt4 Galnt6 Galnt9 Galr2 Galr3 Gamt Gan Ganab Gapdh Garnl3 Gart Gas1 Gas2 Gas2l1 Gas7 Gata2
Gata3 Gata3os Gata3un Gatad2a Gba2 Gbx1 Gbx2 Gcat Gcc2 Gcdh Gcgr Gchfr Gck Gclm Gcnt4 Gcsh Gdap2 Gdf11 Gdf6 Gdnf Gem Gfm1 Gfod1 Gfpt1 Gfpt2
Gfra1 Gfra2 Gga3 Ggact Ggct Ggnbp2 Ggt1 Ggt7 Ghr Ghsr Gid4 Gin1 Ginm1 Gipc2 Gipc3 Git1 Git2 Gja1 Gja3 Gjb2 Gjb3 Gjb5 Gjc1 Gjc3 Gjd2
Gjd3 Gkap1 Glcci1 Gldn Gli2 Glipr2 Glis1 Glis2 Glis3 Glp1r Glra1 Glrx2 Gls Gls2 Glt28d2 Gltpd2 Glul Glyr1 Gm10190 Gm10300 Gm10308 Gm10382 Gm10406 Gm10447 Gm10715
Gm10717 Gm10718 Gm10719 Gm10720 Gm10722 Gm10775 Gm10800 Gm10801 Gm10837 Gm10840 Gm10941 Gm11168 Gm11627 Gm13274 Gm13283 Gm13889 Gm15217 Gm17535 Gm17606 Gm20403 Gm20431 Gm20441 Gm20481 Gm20696 Gm21083
Gm21738 Gm21981 Gm21985 Gm266 Gm26920 Gm28047 Gm28051 Gm29394 Gm29427 Gm2a Gm3625 Gm37240 Gm3727 Gm37388 Gm42957 Gm43517 Gm43552 Gm44503 Gm5089 Gm5134 Gm5464 Gm5468 Gm5475 Gm6899 Gm7008
Gm8108 Gm9776 Gm9903 Gm9925 Gm9936 Gm9945 Gm9949 Gm9955 Gm9958 Gmpr2 Gna11 Gnai1 Gnal Gnao1 Gnaq Gnas Gnat1 Gnb1 Gnb2 Gnb4 Gne Gng10 Gng4 Gng5 Gng7
Gnl1 Gnmt Gnptg Gns Golga5 Golm2 Golph3 Golt1b Gon7 Gorasp1 Gorasp2 Got1 Gp1bb Gpaa1 Gpank1 Gpat3 Gpatch11 Gpatch4 Gpbp1 Gpc1 Gpc5 Gpd2 Gpi1 Gpn3 Gpr12
Gpr135 Gpr137 Gpr139 Gpr149 Gpr155 Gpr160 Gpr162 Gpr176 Gpr19 Gpr25 Gpr27 Gpr3 Gpr37 Gpr45 Gpr68 Gpr83 Gpr85 Gpr88 Gprc5a Gprc5b Gprc5c Gprin1 Gps1 Gps2 Gpt2
Gpx3 Gpx4 Gpx7 Gramd1b Gramd4 Grb10 Grb14 Greb1 Grhl1 Grhl2 Grid1 Grid2 Grid2ip Grik2 Grik3 Grin1 Grin2a Grin2b Grin2c Grk3 Grk4 Grm2 Grm3 Grm4 Grm6
Grm7 Grm8 Grp Grtp1 Gsc Gsc2 Gscdt Gsdma3 Gse1 Gsg1l Gsk3b Gskip Gsn Gspt2 Gsta2 Gstm5 Gstm6 Gstt2 Gstt3 Gsx1 Gsx2 Gtf2e2 Gtf2f2 Gtf2h5 Gtf2ird2
Gtpbp3 Gtpbp6 Gucy1a1 Gucy1a2 Guf1 Guk1 Gulp1 Gxylt2 Gyg1 Gypa H1f4 H2-D1 H2-K1 H2-Q1 H2-Q10 H2-Q6 H2-T13 H2-T25 H2-T3 H2ac18 H2ac20 H2bc21 H2bc27 H2bc4 H3-3a
H3c2 H60b Hace1 Hagh Hand2 Hap1 Hapln2 Has2 Has3 Haus2 Hbegf Hcn4 Hcrtr1 Hcrtr2 Hdac5 Hdac7 Hdgfl3 Hdhd5 Hdlbp Heatr6 Hectd1 Hecw2 Heg1 Helb Hells
Helq Helt Herc2 Herpud1 Hes1 Hes2 Hes5 Hes6 Hexim2 Hey2 Heyl Hgs Hhat Hhex Hhipl1 Hic1 Hint2 Hip1 Hipk2 Hipk3 Hivep2 Hlf Hlx Hmces Hmcn2
Hmg20b Hmga1 Hmga2 Hmgb1 Hmgb2 Hmgb3 Hmgcr Hmgn3 Hmgxb4 Hmmr Hmx1 Hmx2 Hmx3 Hnf1a Hnf1b Hnrnpa0 Hnrnpa2b1 Hnrnpab Hnrnpd Hnrnpdl Hnrnph1 Hnrnph3 Hnrnpl Hnrnpll Hnrnpu
Homer2 Hopx Hoxa10 Hoxa11 Hoxa2 Hoxa4 Hoxb1 Hoxb9 Hoxc13 Hoxc5 Hoxc8 Hoxc9 Hoxd12 Hoxd13 Hoxd3 Hoxd4 Hoxd8 Hpca Hpcal4 Hpn Hps3 Hr Hras Hrh1 Hrh3
Hrk Hs3st1 Hs3st2 Hs3st4 Hs3st5 Hs3st6 Hs6st1 Hs6st2 Hs6st3 Hsbp1 Hsd11b2 Hsd17b11 Hsdl1 Hsf2bp Hsf4 Hsf5 Hsp90aa1 Hspa12b Hspa2 Hspa4l Hspa8 Hspbap1 Hsph1 Htr1b Htr1d
Htr5b Htr6 Htra1 Htra2 Htra3 Htra4 Hunk Hyal2 Hycc1 Hykk Ica1 Icam1 Icam5 Icmt Icosl Id1 Id3 Id4 Idh1 Idh2 Idi1 Idnk Idua Iffo1 Iffo2
Ifnar1 Ifnar2 Ifnlr1 Ifnz Ifrd1 Ifrd2 Ift122 Ift140 Iftap Igdcc3 Igdcc4 Igf1r Igf2 Igf2bp2 Igfbp2 Igfbp3 Igfbp4 Igfbp5 Ighv1-67 Ighv8-5 Igsf21 Igsf3 Ihh Ikzf2 Ikzf3
Il10ra Il10rb Il15ra Il17d Il17rb Il1r1 Il6ra Il6st Il7 Immt Imp4 Impa1 Impdh1 Ina Inafm2 Inca1 Inf2 Ing2 Ing5 Inha Inhbb Inka1 Inka2 Inpp4a Inpp4b
Inpp5f Inpp5j Insm1 Insr Insrr Ints3 Ints7 Ipo4 Iqank1 Iqcb1 Iqce Iqsec1 Iqsec3 Irak3 Irf1 Irf2 Irf2bp2 Irf3 Irf5 Irf6 Irf8 Irs2 Irx2 Irx3 Irx5
Irx6 Iscu Isl1 Isl2 Islr2 Ism1 Ism2 Ist1 Isy1 Itga3 Itga4 Itgav Itgb1 Itgb3bp Itgb4 Itgb5 Itpr1 Itpr2 Itpr3 Itpripl1 Itsn2 Ivns1abp Jade2 Jag2 Jak1
Jak2 Jakmip1 Jakmip3 Jarid2 Jdp2 Jhy Jkamp Jmjd1c Jmjd4 Jmjd6 Jph3 Jun Junb Kank2 Kank4 Kansl1 Kansl1l Kansl3 Kars1 Kat6a Kat6b Katnal1 Katnip Kbtbd11 Kbtbd13
Kbtbd6 Kbtbd7 Kcmf1 Kcna2 Kcna3 Kcna6 Kcnab2 Kcnab3 Kcnb1 Kcnb2 Kcnc1 Kcnc3 Kcnc4 Kcnd2 Kcnd3 Kcne1 Kcne3 Kcng1 Kcng2 Kcng3 Kcnh2 Kcnh3 Kcnh4 Kcnh5 Kcnh7
Kcnh8 Kcnip3 Kcnj10 Kcnj11 Kcnj12 Kcnj2 Kcnj3 Kcnj4 Kcnk15 Kcnk2 Kcnk6 Kcnk9 Kcnma1 Kcnn2 Kcnq1 Kcnq2 Kcnq3 Kcnq4 Kcnq5 Kcns3 Kcnt2 Kcp Kctd1 Kctd10 Kctd11
Kctd12 Kctd13 Kctd15 Kctd7 Kdelr3 Kdm1b Kdm2b Kdm5a Kdm5b Kdm6a Kdm7a Kdr Keap1 Khdrbs1 Khdrbs2 Khdrbs3 Khk Kiaa0100 Kiaa0895 Kif13a Kif17 Kif19a Kif1a Kif1b Kif26a
Kif26b Kif2a Kif3a Kif6 Kifc2 Kifc3 Kin Kirrel2 Kirrel3 Kit Kitl Klc1 Klc2 Klc4 Klf10 Klf13 Klf14 Klf15 Klf2 Klf3 Klf4 Klf7 Klhdc1 Klhdc7b Klhdc8a
Klhdc8b Klhl10 Klhl11 Klhl14 Klhl17 Klhl18 Klhl2 Klhl21 Klhl22 Klhl23 Klhl28 Klhl35 Klhl42 Klk8 Kmt2a Kmt2d Kmt5a Kmt5b Kndc1 Knop1 Knstrn Kpna2 Kpna4 Kpna7 Kras
Kremen1 Kremen2 Krit1 Krt18 Krt4 Ksr1 Ksr2 Ktn1 L1td1 L3mbtl3 Lacc1 Lag3 Lama3 Lamb3 Lamc2 Lamc3 Lamp5 Large1 Large2 Larp1b Larp6 Lasp1 Lats2 Lbh Lbhd2
Lbr Lbx1 Lbx2 Lcor Lcorl Ldaf1 Ldb1 Ldhb Ldlrad4 Ldlrap1 Lef1 Lefty1 Lefty2 Lemd1 Lemd3 Leprotl1 Lfng Lgals12 Lgals4 Lgals8 Lgi3 Lgr5 Lhfpl2 Lhfpl6 Lhfpl7
Lhx1 Lhx2 Lhx3 Lhx4 Lhx5 Lhx6 Lhx9 Lif Limch1 Limd2 Lims2 Lin28a Lin7b Lin9 Lingo1 Lingo2 Lingo3 Lipg Lipt1 Litaf Lmbr1l Lmbrd1 Lmbrd2 Lmna Lmnb2
Lmo2 Lmo4 Lmo7 Lmtk3 Lmx1a Lonrf2 Lonrf3 Loxl3 Loxl4 Lpcat4 Lpgat1 Lpin2 Lpin3 Lpp Lrba Lrfn2 Lrfn3 Lrfn4 Lrfn5 Lrig1 Lrig2 Lrp1 Lrp11 Lrp2 Lrp3
Lrp5 Lrp8 Lrr1 Lrrc1 Lrrc10 Lrrc10b Lrrc14 Lrrc24 Lrrc36 Lrrc38 Lrrc4 Lrrc41 Lrrc42 Lrrc4b Lrrc56 Lrrc57 Lrrc7 Lrrc73 Lrrc75a Lrrc75b Lrrc8c Lrrc8d Lrrc8e Lrrc9 Lrrfip1
Lrrfip2 Lrrn2 Lrrtm1 Lrsam1 Lsm14a Lsm14b Lsm3 Lsm8 Lsr Ltb4r2 Ltbp1 Ltbp2 Ltbr Ltk Luzp1 Lvrn Ly6h Ly6k Lyar Lypd1 Lypd4 Lyset Lysmd2 Lyzl4 Lzts1
Lzts2 Maco1 Macrod1 Macroh2a2 Mad2l2 Maf Mafb Maff Mafg Mafk Magi1 Magi2 Mal Mal2 Mamdc4 Man1a2 Man1c1 Man2a2 Maneal Mansc1 Map1a Map2 Map3k1 Map3k12 Map3k21
Map3k5 Map3k8 Map3k9 Map4k2 Map4k4 Map6 Map6d1 Map7d1 Mapk12 Mapk15 Mapk4 Mapk6 Mapk7 Mapk8ip2 Mapkap1 Mapkapk3 Mapkbp1 Mapre2 Marchf11 Marchf2 Marchf5 Marchf8 Marcks Marveld1 Marveld3

Transcription factor: Pcgf1 (polycomb group ring finger 1)
